YTM1
Saccharomyces cerevisiae, YeastEnrichr library PPI Hubs BioGRID 2018

Set type: interaction partners of the named gene

Genes (80):
- ULP2 (SUMO protease ULP2)
- SSF1 (rRNA-binding ribosome biosynthesis protein)
- RPC82 (DNA-directed RNA polymerase III subunit C82)
- NSA2 (rRNA-processing protein NSA2)
- DNL4 (DNA ligase (ATP) DNL4)
- BFR1 (Bfr1p)
- LOC1 (Loc1p)
- NOG1 (putative GTPase NOG1)
- YTM1 (Ytm1p)
- GLC7 (type 1 serine/threonine-protein phosphatase catalytic subunit GLC7)
- HRK1 (putative serine/threonine protein kinase HRK1)
- MAK11 (Mak11p)
- RTK1 (putative serine/threonine protein kinase RTK1)
- TOM1 (E3 ubiquitin-protein ligase TOM1)
- RPL35A (60S ribosomal protein uL29 RPL35A)
- RPL7B (60S ribosomal protein uL30 RPL7B)
- RPL16A (60S ribosomal protein uL13 RPL16A)
- NSA1 (ribosome biosynthesis protein NSA1)
- DHH1 (DExD/H-box ATP-dependent RNA helicase DHH1)
- NOC2 (mRNA-binding ribosome synthesis protein NOC2)
- HAS1 (ATP-dependent RNA helicase HAS1)
- DRS1 (putative ATP-dependent RNA helicase)
- GRC3 (polynucleotide 5'-hydroxyl-kinase)
- RRP5 (Rrp5p)
- DBP10 (ATP-dependent RNA helicase DBP10)
- ERB1 (ribosome biogenesis protein ERB1)
- NIP7 (ribosome biosynthesis protein NIP7)
- RRP1 (Rrp1p)
- NOP58 (RNA-processing protein NOP58)
- YPD1 (Ypd1p)
- RPL8B (60S ribosomal protein eL8 RPL8B)
- URB2 (ribosome biogenesis protein URB2)
- TIF6 (translation initiation factor 6)
- RPF1 (rRNA-binding ribosome biosynthesis protein RPF1)
- RPL8A (60S ribosomal protein eL8 RPL8A)
- RPL4A (60S ribosomal protein uL4 RPL4A)
- RIX7 (putative AAA family ATPase RIX7)
- SRP54 (RNA-binding signal recognition particle subunit SRP54)
- RLP7 (Rlp7p)
- CRM1 (exportin CRM1)
- SSB2 (Hsp70 family ATPase SSB2)
- TMA108 (Tma108p)
- ELA1 (elongin A)
- NOP2 (rRNA (cytosine-C5-)-methyltransferase NOP2)
- RPL35B (60S ribosomal protein uL29 RPL35B)
- NOC3 (Noc3p)
- NOP16 (Nop16p)
- MAK5 (ATP-dependent RNA helicase)
- MRT4 (ribosome assembly factor MRT4)
- HTA2 (histone H2A)
- PUF6 (Puf6p)
- RPL5 (60S ribosomal protein uL18 RPL5)
- PUF2 (Puf2p)
- EBP2 (Ebp2p)
- BRX1 (ribosome biogenesis protein BRX1)
- RRP17 (rRNA-processing protein RRP17)
- KIN28 (TFIIH complex serine/threonine-protein kinase subunit KIN28)
- RIX1 (Rix1p)
- CBF5 (pseudouridine synthase CBF5)
- NOC4 (ribosome biosynthesis protein NOC4)
- RPL13A (60S ribosomal protein eL13 RPL13A)
- NOP4 (mRNA-binding ribosome biosynthesis protein NOP4)
- REA1 (AAA family ATPase midasin)
- VAM6 (Vam6p)
- NOP6 (Nop6p)
- NOP7 (mRNA-binding ribosome synthesis protein NOP7)
- UBP3 (mRNA-binding ubiquitin-specific protease UBP3)
- CIC1 (Cic1p)
- NUG1 (RNA-binding GTPase NUG1)
- TEM1 (Ras family GTPase TEM1)
- SPB4 (ATP-dependent RNA helicase SPB4)
- YBR242W (5'-deoxynucleotidase)
- MAK21 (RNA-binding ribosome biosynthesis protein MAK21)
- HAP2 (transcription activator HAP2)
- RPL7A (60S ribosomal protein uL30 RPL7A)
- MMS22 (Mms22p)
- VPS35 (retromer subunit VPS35)
- NOP15 (rRNA-binding ribosome biosynthesis protein NOP15)
- RPF2 (rRNA-binding ribosome biosynthesis protein RPF2)
- RLP24 (ATPase-activating ribosome biosynthesis protein)
